Organism: Homo sapiens
Source: Enrichr library ARCHS4 TFs Coexp
Set type: genes whose expression correlates most with the named gene across public RNA-seq samples
Resource: http://amp.pharm.mssm.edu/archs4

Genes (299):
ABCC9, IRGQ, SLC60A2, ZNF774, ZNF844, HERC2P8, ZNF99, FAM241A, CFAP92, CMB9-22P13.1, OPA3, TMEM106B, ZNF431, TSLIG3C, PCSK7, CEACAM22P, GTF2IRD2, SULT1B1, SLFN12L, TMEM182, ZNF8, TCTN2, ZNF225, RP11-536C10.3, TERB1,
REV3L, YIPF4, TOGARAM2, MCF2L2, RIC3, SLC25A16, PDZD7, EML6, SRGAP1, SCAND2P, ZNF793, C5AR2, FRK, TTC7B, CFAP97D1, ZNF814, CDKL5, FAAP24, ZNF347, HYKK, SPRYD4, HOOK3, ARIH1, FTO, CCDC144A,
PLEKHD1, ZNF716, PEX26, SLC25A45, ZDHHC15, ZC3H11D, INO80C, ZNF621, NPFFR1, RPAP2, FRRS1L, SPINK9, ZNF674, CATSPER2, KCNB1, PARP15, ZNF562, FSIP2, ZNF891, AGO3, RP11-169L17.3, TRIM72, CLN5, RP11-749H20.3, ASTN2,
ZKSCAN3, RNFT2, SCAI, KIR3DX1, SLC35E3, ZNF471, ALG11, ATXN3, CCDC30, INTU, MTRFR, FBXO48, CATSPERG, OLA1P3, HERC2P5, NMNAT1, FOXP1, ZNF713, ASB3, ZBTB8B, MGAT4C, ZNF382, STK33, FBXL20, POU5F2,
CCDC125, TTC6, ZNF483, RP11-124L9.2, ZNF665, TRIM73, C4orf36, SLC14A2, RP11-252A24.2, MDM4, GALR1, EPB41L4A, BCAS4, MTO1, RP11-153M7.3, SPIRE2, XKR9, RP11-617J18.1, ZNF268, ADAMTSL3, XPNPEP3, CFLAR, ALG14, CA5A, NEDD4,
HNRNPA1P54, ZNF506, LINC02210, ZNF26, HLA-DQA1, ATP1A4, HTN1, ARHGAP28, PCDHGA8, RP11-2I17.1, LINC02898, POLR2J3, CRYBB2P1, MPV17L, OR7D2, CFAP69, RASEF, KLRD1, EXOSC6, RPP14, PGBD4, HCAR1, GK5, CYSLTR1, MORN3,
WTIP, GPR155, FAM221A, CTD-2521M24.4, ZNF70, C2orf81, RP11-308D16.2, ODF2L, SMAD2, RP5-1000K24.2, FAM228B, AAK1, NOPCHAP1, ZBTB25, ONECUT3, ORC4, ORAI2, TCTN1, KCNE4, INTS6, ZNF383, PKD1L2, NPHP3, LRIG2, MORC4,
YWHAQP5, PDE11A, CHST12, ZNF850, UNC80, CDKL1, ZBTB8A, SLC26A8, MAPKAPK5, SHISA9, ZNF829, CENPL, ZNF101, RP11-10O17.1, TLCD2, TIGD1, ZBTB37, RP1-274L7.4, ASPA, SLC9A4, WFDC1, DISP2, USP8, WDPCP, MPLKIP,
AC073065.3, ABCA9, POLN, AP4S1, IZUMO2, LRRC74B, HELB, TMEM213, PCDHA4, MAS1, ZNF37BP, OPHN1, CYB5R5, RP11-111M22.2, TMEM212, ADAMTS4, RILPL1, ADAM32, GABPB2, ZBTB20, N4BP2L2, KIAA1328, KLF8, CNKSR3, PPP5D1P,
DMAC2L, GNRHR2, ZNF333, LRRC57, ACOT11, SZT2, ZNF527, ZNF519, SGK3, CCDC122, SFT2D2, GEMIN6, AFG2A, RP11-307A17.2, NPAP1, RP11-455G16.1, ZNF546, SLC16A7, SRD5A1, L2HGDH, EFCAB11, HINFP, RP11-229P13.2, ZNF587, PEAK1,
SUZ12P1, ZNF37A, KPNA5, RP11-484L7.2, ARID1B, MBD5, ACBD7, GTF2IP7, TPH2, KCTD19, C2orf92, KCNV1, RAD51D, BLOC1S6, C2CD3, CFAP54, ZNF329, TMEM192, CYP46A1, FBXO15, TMC2, TCAF2, EFHC1, GSTO2, MYLK3,
EFCAB12, NUGGC, RP11-570L14.1, RPS6KA5, SLC35A3, PCDHB1, GADL1, PHC3, MIPOL1, NEK5, CEP43, ATP9B, SSTR2, MRNIP, GPR137C, ZNF556, METTL21A, KIF6, VPS13B, TNRC6B, SLC27A5, CACNA1A, SPATA6L, MARVELD2

Set: ZNF264 human tf ARCHS4 coexpression
